calcium ion binding involved in regulation of presynaptic cytosolic calcium ion concentration
Rattus norvegicus, Gene Ontology annotations

The directed change of presynaptic cytosolic free calcium ion concentration in the cytosol via the reversible binding of calcium ions to calcium-binding proteins in the cytosol thereby modulating the spatial and temporal dynamics of changes in presynaptic cytosolic calcium concentrations.

Identifier: GO:0099534
Synonyms: calcium ion binding involved in regulation of presynaptic cytosolic calcium levels; presynaptic calcium ion buffering; regulation of presynaptic cytosolic calcium ion concentration by calcium ion buffering
Parent terms: is a calcium ion binding
Aspect: molecular function
Evidence codes: IEA electronic annotation; ISO sequence orthology; ISS sequence or structural similarity

Genes annotated directly (2):
- Calb1 (calbindin 1): enables, IEA; ISO
- Calb2 (calbindin 2): enables, ISS; ISO
